Organism: Mus musculus (genes given as human orthologs)
Source: Harmonizome dataset MPO Gene-Phenotype Associations
Set type: phenotype
Association: gene-phenotype associations from phenotyping studies of knockout mice
Measurement: association by various assays depending on phenotype

Genes (7):
NTRK2, TSN, CEACAM1, GHR, CYP19A1, IL1R1, TERF2IP

Gene list: increased abdominal fat pad weight
greater than average weight of the encapsulated adipose tissue in the abdomen (Mammalian Phenotype Ontology, MP_0009286)
Link: http://www.informatics.jax.org/searches/Phat.cgi?id=MP:0009286
